# KEGG_MEDICUS_REFERENCE_NECTIN1_INTERANCTIONS

Organism: Homo sapiens
Source: MSigDB 2026.2.Hs, KEGG MEDICUS pathways

Pathway Definition from KEGG: (NECTIN1/3/4,CD96) == NECTIN1 -> AFDN. NECTIN1 interanctions. Pathway ID: N01949. Pathway type: Reference. Pathway class: nt06546 IgSF CAM signaling.

Members (5):
- AFDN (afadin, adherens junction formation factor)
- CD96 (CD96 molecule)
- NECTIN1 (nectin cell adhesion molecule 1)
- NECTIN3 (nectin cell adhesion molecule 3)
- NECTIN4 (nectin cell adhesion molecule 4)

Exact source: N01949
